TTI2
Homo sapiens, Harmonizome dataset Pathway Commons Protein-Protein Interactions

TELO2 interacting protein 2. This gene encodes a regulator of the DNA damage response. The protein is a component of the Triple T complex (TTT) which also includes telomere length regulation protein and TELO2 interacting protein 1. The TTT complex is involved in cellular resistance to DNA damage stresses and may act as a regulator of phosphoinositide-3-kinase-related protein kinase (PIKK) abundance. [provided by RefSeq, May 2013] (NCBI Entrez Gene Database, 80185)

Link: http://www.ncbi.nlm.nih.gov/gene/80185
Set type: interacting protein
Association: protein-protein associations from low-throughput or high-throughput protein-protein interaction data
Measurement: association by data aggregation

Genes (22):
ATM, ATR, DNAJB1, EGFR, ELAVL1, HNF4A, HSP90AA1, HSP90AB1, HSPA1B, HSPA4, MTOR, NEDD8, ONECUT1, PIH1D1, PRKDC, RPAP3, RUVBL1, RUVBL2, SUMO1, TELO2, TTI1, UBC
